# negative regulation of stem cell differentiation

Organism: Xenopus tropicalis
Source: Gene Ontology annotations
Aspect: biological process
Evidence codes: ISS sequence or structural similarity

Any process that stops, prevents or reduces the frequency, rate or extent of stem cell differentiation.

Genes annotated directly (1):
- zfp36l2 (ZFP36 ring finger protein-like 2): acts upstream of or within, ISS

Identifier: GO:2000737
Parent terms: is a negative regulation of cell differentiation; is a regulation of stem cell differentiation
Regulates: negatively regulates stem cell differentiation
